Organism: Pseudomonas aeruginosa PAO1
Source: Gene Ontology annotations
Aspect: molecular function
Evidence codes: IBA biological aspect of ancestor; IEA electronic annotation

Genes annotated directly (1):
- spuA (glutamine amidotransferase): enables, IEA; IBA

GO term: gamma-glutamyl-gamma-aminobutyrate hydrolase activity
Catalysis of the reaction: 4-(L-gamma-glutamylamino)butanoate + H2O = 4-aminobutanoate + L-glutamate.
Identifier: GO:0033969
Parent terms: is a hydrolase activity, acting on carbon-nitrogen (but not peptide) bonds, in linear amides
